Organism: Mus musculus
Source: miEAA, miRWalk GO mature

microRNAs (22):
- mmu-let-7b-5p
- mmu-miR-122-5p
- mmu-miR-124-3p
- mmu-miR-136-5p
- mmu-miR-140-5p
- mmu-miR-146a-5p
- mmu-miR-149-5p
- mmu-miR-15a-5p
- mmu-miR-16-5p
- mmu-miR-17-5p
- mmu-miR-18a-5p
- mmu-miR-23b-3p
- mmu-miR-24-3p
- mmu-miR-27b-3p
- mmu-miR-301b-3p
- mmu-miR-30a-5p
- mmu-miR-324-3p
- mmu-miR-340-5p
- mmu-miR-362-5p
- mmu-miR-425-5p
- mmu-miR-7b-5p
- mmu-miR-9-5p

microRNA set: GO0042177 negative regulation of protein catabolic process
